Disease: Diamond-Blackfan anemia 15 with mandibulofacial dysostosis
Species: Saccharomyces cerevisiae S288C
Database: Alliance of Genome Resources disease annotations
Description: A Diamond-Blackfan anemia characterized by Diamond-Blackfan anemia and mandibulofacial dysostosis (micrognathia, downslanting palpebral fissures, submucosal cleft palate or bifid uvula, and malar hypoplasia) that has material basis in heterozygous mutation in the RPS28 gene on chromosome 19p13.2.
Identifier: DOID:0111894
Synonyms: DBA15; RPS28-RELATED CONDITION
Parent terms: is a autosomal dominant disease; is a Diamond-Blackfan anemia; is a Mandibulofacial Dysostosis
Evidence codes: IEA electronic annotation

Associated genes (2):
- RPS28A (40S ribosomal protein eS28 RPS28A): implicated via orthology, IEA based on RPS28 (Hsa)
- RPS28B (40S ribosomal protein eS28 RPS28B): implicated via orthology, IEA based on RPS28 (Hsa)
